Gene list: GOMF_ABC_TYPE_TRANSPORTER_ACTIVITY
Species: Mus musculus
Database: MSigDB 2026.2.Mm, GO molecular function
Description: ABC-type transporter activity
Exact source: GO:0140359

Members (55):
- Abcg4 (ATP binding cassette subfamily G member 4)
- Abca16 (ATP-binding cassette, sub-family A member 16)
- Abca12 (ATP-binding cassette, sub-family A member 12)
- Abcc3 (ATP-binding cassette, sub-family C member 3)
- Abcb4 (ATP-binding cassette, sub-family B member 4)
- Abcb7 (ATP-binding cassette, sub-family B member 7)
- Atp13a3 (ATPase type 13A3)
- Tap1 (transporter 1, ATP-binding cassette, sub-family B (MDR/TAP))
- Abcb9 (ATP-binding cassette, sub-family B member 9)
- Abcg2 (ATP binding cassette subfamily G member 2 (Junior blood group))
- Ralbp1 (ralA binding protein 1)
- Abca7 (ATP-binding cassette, sub-family A member 7)
- Abca8b (ATP-binding cassette, sub-family A member 8b)
- Abcg5 (ATP binding cassette subfamily G member 5)
- Abca13 (ATP-binding cassette, sub-family A member 13)
- Abcd2 (ATP-binding cassette, sub-family D member 2)
- Abca4 (ATP-binding cassette, sub-family A member 4)
- Atp13a2 (ATPase type 13A2)
- Tap2 (transporter 2, ATP-binding cassette, sub-family B (MDR/TAP))
- Abca6 (ATP-binding cassette, sub-family A member 6)
- Abcd4 (ATP-binding cassette, sub-family D member 4)
- Abca9 (ATP-binding cassette, sub-family A member 9)
- Abcg8 (ATP binding cassette subfamily G member 8)
- Abcc5 (ATP-binding cassette, sub-family C member 5)
- Cftr (CF transmembrane conductance regulator)
- Abca14 (ATP-binding cassette, sub-family A member 14)
- Abcc2 (ATP-binding cassette, sub-family C member 2)
- Abca5 (ATP-binding cassette, sub-family A member 5)
- Abca17 (ATP-binding cassette, sub-family A member 17)
- Abcg1 (ATP binding cassette subfamily G member 1)
- Abcc1 (ATP-binding cassette, sub-family C member 1)
- Lmbrd1 (LMBR1 domain containing 1)
- Atp13a4 (ATPase type 13A4)
- Abcb10 (ATP-binding cassette, sub-family B member 10)
- Abcg3 (ATP binding cassette subfamily G member 3)
- Abcb1a (ATP-binding cassette, sub-family B member 1A)
- Abcb6 (ATP-binding cassette, sub-family B member 6)
- Abcb5 (ATP-binding cassette, sub-family B member 5)
- Slc36a1 (solute carrier family 36 (proton/amino acid symporter), member 1)
- Abca2 (ATP-binding cassette, sub-family A member 2)
- Abcb11 (ATP-binding cassette, sub-family B member 11)
- Abca15 (ATP-binding cassette, sub-family A member 15)
- Abcc10 (ATP-binding cassette, sub-family C member 10)
- Abcc9 (ATP-binding cassette, sub-family C member 9)
- Abcc12 (ATP-binding cassette, sub-family C member 12)
- Abcb1b (ATP-binding cassette, sub-family B member 1B)
- Abca8a (ATP-binding cassette, sub-family A member 8a)
- Abcd3 (ATP-binding cassette, sub-family D member 3)
- Abcc4 (ATP-binding cassette, sub-family C member 4)
- Abcc6 (ATP-binding cassette, sub-family C member 6)
- Abcc8 (ATP-binding cassette, sub-family C member 8)
- Abcb8 (ATP-binding cassette, sub-family B member 8)
- Abcd1 (ATP-binding cassette, sub-family D member 1)
- Abca1 (ATP-binding cassette, sub-family A member 1)
- Abca3 (ATP-binding cassette, sub-family A member 3)
